# DNA methylation-dependent constitutive heterochromatin formation

Organism: Bos taurus
Source: Gene Ontology annotations
Aspect: biological process
Evidence codes: IBA biological aspect of ancestor; IEA electronic annotation

Formation of constitutive heterochromatin by a pathway that includes methylation of genomic DNA such as CpG islands.

Genes annotated directly (3):
- G3N223: involved in, IBA
- MBD2 (methyl-CpG binding domain protein 2): involved in, IBA; IEA
- SUZ12 (SUZ12 polycomb repressive complex 2 subunit): involved in, IBA

Genes annotated directly: involved in, IEA (9):
ATF7IP, DNMT3A, DNMT3L, HDAC1, HELLS, PPM1D, SETDB1, SMARCA5, TRIM28

Further genes annotated to more specific terms (7):
C18H19orf84, DDX4, FKBP6, PIWIL2, SPOCD1, TDRD5, TDRD9

Identifier: GO:0006346
Synonyms: DNA methylation-dependent heterochromatin assembly; DNA methylation-dependent heterochromatin formation
Parent terms: is a constitutive heterochromatin formation
Child terms with annotated genes: gene silencing by piRNA-directed DNA methylation (9)
